Compounds and their targets, DrugCentral
Organism: Rattus norvegicus

vigabatrin: Abat (pIC50 4.38; enzyme)
rifampicin: Abcb11 (pIC50 4.46; transporter)
glafenine: Abcb11 (pIC50 4.49; transporter)
acitretin: Abcb11 (pIC50 4.71; transporter)
fusidic acid: Abcb11 (pIC50 4.76; transporter)
erythromycin propionate: Abcb11 (pIC50 4.94; transporter)
benoxaprofen: Abcb11 (pIC50 4; transporter)
rifamycin: Abcb11 (pIC50 5.51; transporter)
glibenclamide: Abcb11 (pIC50 5.55; transporter); Abcc8 (inhibitor; pEC50 7.32; ion channel); Trpm4 (inhibitor; pEC50 7.32; ion channel)
ciclosporin: Abcb11 (pIC50 6.22; transporter)
enalapril: Ace (pIC50 6.85; enzyme)
spirapril: Ace (pIC50 7.17; enzyme)
zofenopril: Ace (pIC50 8.1; enzyme)
benazepril: Ace (pIC50 8.77; enzyme)
enalaprilat: Ace (pIC50 9.02; enzyme); Ace2 (pKi 9.3; enzyme)
captopril: Ace (pKi 8.7; enzyme)
tadalafil: Ache (pIC50 4.58; enzyme); Pde5a (pKi 8.3; enzyme)
velnacrine: Ache (pIC50 6.44; enzyme)
aminobenzoic acid: Ache (pIC50 7.45; enzyme)
neostigmine: Ache (pIC50 7.46; enzyme)
vidarabine: Adcy5 (pIC50 4.09; enzyme)
linoleic acid: Adora1 (pIC50 4.19; gpcr)
enprofylline: Adora1 (pKi 4.49; gpcr); Adora2a (pKi 4.49; gpcr); Adora3 (pKi 4.19; gpcr)
pamabrom: Adora1 (pKi 4.99; gpcr)
cladribine: Adora1 (pKi 5.14; gpcr); Adora2a (pKi 4.69; gpcr)
istradefylline: Adora1 (pKi 6.82; gpcr); Adora2a (pKi 8.7; gpcr)
fludarabine phosphate: Adora1 (pKi 8.23; gpcr); Adora2a (pKi 7.55; gpcr); Adora3 (pKi 4.98; gpcr)
regadenoson: Adora2a (pKi 6.54; gpcr)
guanfacine: Adra1a (pIC50 5.87; gpcr)
desvenlafaxine: Adra1a (pIC50 7.22; gpcr)
silodosin: Adra1a (pIC50 9.1; gpcr)
phenylpropanolamine: Adra1a (pKi 5.01; gpcr); Adra2b (pKi 6.58; gpcr); Adra1d (pKi 5.07; gpcr)
azelastine: Adra1a (pKi 7.3; gpcr)
dexchlorpheniramine: Adra1b (pKi 5.065; gpcr); Pgrmc1 (pKi 4.931; membrane receptor)
diphenidol: Adra1b (pKi 5.579; gpcr)
desloratadine: Adra1b (pKi 5.698; gpcr)
mepacrine: Adra1b (pKi 5.724; gpcr); Pla2g1b (pIC50 4; enzyme)
terfenadine: Adra1b (pKi 5.734; gpcr)
propafenone: Adra1b (pKi 5.849; gpcr); Adra1a (pIC50 5.21; gpcr); Htr1a (pIC50 5.79; gpcr)
cyclizine: Adra1b (pKi 5.86; gpcr)
